# NONHSAG052928

Organism: Homo sapiens
Source: miEAA, NPInter mature

microRNAs (4):
- hsa-miR-141-3p
- hsa-miR-200a-5p
- hsa-miR-486-3p
- hsa-miR-490-3p
